SB-614067-R
Homo sapiens, DSigDB

Evidence: kinase inhibitor profiling, GSK panel

Targets (1):
- BRAF (B-Raf proto-oncogene, serine/threonine kinase): 13.89% of control activity at 1uM
